# membrane protein ectodomain proteolysis

Organism: Homo sapiens
Source: Harmonizome dataset GO Biological Process Annotations 2023
Set type: biological process
Association: gene-biological process associations from curated gene annotations
Measurement: association by literature curation

The proteolytic cleavage of transmembrane proteins and release of their ectodomain (extracellular domain). (Gene Ontology, GO_0006509)

Genes (23):
SPPL2C MYH9 ERAP1 SPPL2B NCSTN PSEN2 SPPL2A ADAM10 ADAM9 PSENEN PRTN3 PRKCQ ADAM19 ADAM17 RBMX HM13 SPPL3 PSEN1 BACE1 APH1A BACE2 MMP7 DAG1

Link: http://amigo.geneontology.org/amigo/term/GO_0006509
